# GOBP_PROSTATE_GLAND_EPITHELIUM_MORPHOGENESIS

Organism: Homo sapiens
Source: MSigDB 2026.2.Hs, GO biological process

prostate gland epithelium morphogenesis

Members (5):
MMP2 SOX9 FGFR2 NKX3-1 SULF1

Exact source: GO:0060740
